GO term: box C/D sno(s)RNA 3'-end processing
Species: Macaca mulatta
Database: Gene Ontology annotations
Description: Any process involved in forming the mature 3' end of a box C/D RNA molecule.
Identifier: GO:0000494
Synonyms: box C/D RNA 3' end processing
Parent terms: is a sno(s)RNA 3'-end processing; is a box C/D sno(s)RNA processing
Aspect: biological process
Evidence codes: IBA biological aspect of ancestor; IEA electronic annotation

Genes annotated directly (3):
- FBL (fibrillarin): involved in, IBA
- FBLL1 (fibrillarin like 1): involved in, IBA
- LARP7 (La ribonucleoprotein 7, transcriptional regulator): involved in, IEA
